# porphyrin-containing compound metabolic process

Organism: Macaca mulatta
Source: Gene Ontology annotations
Aspect: biological process
Evidence codes: IEA electronic annotation

The chemical reactions and pathways involving any member of a large group of derivatives or analogs of porphyrin. Porphyrins consists of a ring of four pyrrole nuclei linked each to the next at their alpha positions through a methine group.

Genes annotated directly (3):
- ALAS1 (5'-aminolevulinate synthase 1): involved in, IEA
- ALAS2 (5'-aminolevulinate synthase 2): involved in, IEA
- UROD (uroporphyrinogen decarboxylase): involved in, IEA

Further genes annotated to more specific terms (25):
FECH, ABCC2, SLCO1B1, RSAD1, CPOX, HMOX1, UROS, COX10, PPOX, COX15, SLCO1B3, FXN, TMEM14B, BLVRB, ABCB10, ATP5IF1, LOC702608, PGRMC1, BLVRA, UGT1A1, ALAD, HPX, HMBS, FLVCR1, HMOX2

Identifier: GO:0006778
Parent terms: is a tetrapyrrole metabolic process
Child terms with annotated genes: porphyrin-containing compound biosynthetic process (19); porphyrin-containing compound catabolic process (9); heme metabolic process (27); uroporphyrinogen III metabolic process (1)
